Organism: Mus musculus
Source: Gene Ontology annotations
Aspect: biological process
Evidence codes: IEA electronic annotation; ISO sequence orthology

Genes annotated directly (1):
- Apex1 (apurinic/apyrimidinic endonuclease 1): involved in, IEA; ISO

GO term: telomere maintenance via base-excision repair
A telomere maintenance process that occurs by base-excision repair of telomeric DNA in response to DNA damage. Telomeric sequences are particularly susceptible to oxidative DNA damage, due to their G-rich nature.
Identifier: GO:0097698
Parent terms: is a base-excision repair; is a telomere maintenance in response to DNA damage
